Echinochloa caudata: curated Gene Ontology annotations
Source: UniProt-GOA
Evidence codes: ISS sequence or structural similarity

plant-type cell wall (cellular component, GO:0009505)
- CDT1 (Protein CADMIUM TOLERANCE 1): located in, ISS

plasma membrane (cellular component, GO:0005886)
- CDT1: located in, ISS

metal ion binding (molecular function, GO:0046872)
- CDT1: enables, ISS

metal ion sequestering activity (molecular function, GO:0140487)
- CDT1: enables, ISS

cellular detoxification (biological process, GO:1990748)
- CDT1: involved in, ISS

detoxification of cadmium ion (biological process, GO:0071585)
- CDT1: involved in, ISS

detoxification of copper ion (biological process, GO:0010273)
- CDT1: involved in, ISS
